# regulation of cell-substrate adhesion

Organism: Escherichia coli K-12
Source: Gene Ontology annotations
Aspect: biological process
Evidence codes: IMP mutant phenotype

Any process that modulates the frequency, rate or extent of cell-substrate adhesion. Cell-substrate adhesion is the attachment of a cell to the underlying substrate via adhesion molecules.

Genes annotated directly (2):
- cpxR (DNA-binding transcriptional dual regulator CpxR): involved in, IMP PMID:11830644
- nlpE (sensor lipoprotein NlpE): acts upstream of or within, IMP PMID:11830644

Identifier: GO:0010810
Parent terms: is a regulation of cell adhesion
Regulates: regulates cell-substrate adhesion
